increased spatial extent of chromatin binding
Schizosaccharomyces pombe, PomBase single-locus phenotype annotations

A molecular function phenotype in which a gene product binds chromatin over a larger portion of the chromosome than normal.

Identifier: FYPO:0004005
Parent terms: is a abnormal chromatin binding

Genes whose perturbation gives this phenotype (1):
- mcm4 (MCM DNA helicase complex subunit Mcm4): mcm4delta828-911 (partial_amino_acid_deletion, Not assayed or wild type, Chromatin immunoprecipitation experiment) PMID:18753627
